# Solute carrier family 5 (SLC5)

Organism: Homo sapiens
Source: HGNC gene groups

References: PMID:23506865.

Members (12):
SLC5A1, SLC5A10, SLC5A11, SLC5A12, SLC5A2, SLC5A3, SLC5A4, SLC5A5, SLC5A6, SLC5A7, SLC5A8, SLC5A9

Identifier: HGNC group 2158
Parent terms: subgroup of Solute carrier families (SLC)
